microRNA set: SMIM15
Species: Homo sapiens
Database: miEAA, miRTarBase mature

microRNAs (52):
- hsa-miR-1343-3p
- hsa-miR-17-5p
- hsa-miR-2355-5p
- hsa-miR-23a-5p
- hsa-miR-23b-5p
- hsa-miR-3157-5p
- hsa-miR-329-3p
- hsa-miR-362-3p
- hsa-miR-3941
- hsa-miR-466
- hsa-miR-4672
- hsa-miR-498-5p
- hsa-miR-548a-5p
- hsa-miR-548ab
- hsa-miR-548ad-5p
- hsa-miR-548ae-5p
- hsa-miR-548ak
- hsa-miR-548am-5p
- hsa-miR-548ap-5p
- hsa-miR-548aq-5p
- hsa-miR-548ar-5p
- hsa-miR-548as-5p
- hsa-miR-548au-5p
- hsa-miR-548av-5p
- hsa-miR-548ay-5p
- hsa-miR-548b-5p
- hsa-miR-548bb-5p
- hsa-miR-548c-5p
- hsa-miR-548d-5p
- hsa-miR-548h-5p
- hsa-miR-548i
- hsa-miR-548j-5p
- hsa-miR-548k
- hsa-miR-548l
- hsa-miR-548o-5p
- hsa-miR-548w
- hsa-miR-548y
- hsa-miR-5571-5p
- hsa-miR-5586-5p
- hsa-miR-559
- hsa-miR-582-3p
- hsa-miR-603
- hsa-miR-6512-3p
- hsa-miR-6720-5p
- hsa-miR-6742-3p
- hsa-miR-6778-3p
- hsa-miR-6783-3p
- hsa-miR-6849-3p
- hsa-miR-6852-5p
- hsa-miR-8054
- hsa-miR-8485
- hsa-miR-939-3p
